rna cap binding complex
Homo sapiens, Harmonizome dataset GO Cellular Component Annotations 2015

Any protein complex that binds to a specialized RNA cap structure at any time in the lifetime of the RNA. (Gene Ontology, GO_0034518)

Link: http://amigo.geneontology.org/amigo/term/GO:0034518
Set type: cellular component

Genes (12):
EIF4E1B EIF4E3 AGO2 RAMAC NCBP1 RNMT PIWIL1 CYFIP1 FMR1 EIF4E2 NCBP2 EIF4E
